Organism: Mus musculus
Source: miEAA, NPInter mature

microRNAs (1):
- mmu-miR-532-5p

microRNA set: Retnlb
